Organism: Xenopus tropicalis
Source: Alliance of Genome Resources disease annotations
Evidence codes: IEA electronic annotation

Associated genes (1):
- naga (N-acetylgalactosaminidase, alpha-): implicated via orthology, IEA based on NAGA (Hsa)

Disease: Schindler disease type 1
A Schindler disease characterized by infantile onset of neuroaxonal dystrophy that has material basis in homozygous or compound heterozygous mutation in the NAGA gene on chromosome 22q13.2.
Identifier: DOID:0112318
Synonyms: Alpha-Galactosidase B Deficiency; Alpha-Galnac Deficiency, Schindler Type; Alpha-N-acetylgalactosaminidase deficiency, type 1; Alpha-N-Acetylgalactosaminidase Deficiency, Type I; Angiokeratoma Corporis Diffusum-Glycopeptiduria; Galb Deficiency
Parent terms: is a Schindler disease; is a neuroaxonal dystrophy
